RNA 2'-O-methyltransferase activity
Mus musculus, Gene Ontology annotations

Catalysis of the reaction: S-adenosyl-L-methionine + RNA = S-adenosyl-L-homocysteine + RNA containing 2'-O-methylribonucleotide.

Identifier: GO:0062105
Parent terms: is a O-methyltransferase activity; is a RNA methyltransferase activity
Child terms with annotated genes: rRNA (uridine-2'-O-ribose)-methyltransferase activity (2); rRNA (guanosine-2'-O-ribose)-methyltransferase activity (2); small RNA 2'-O-ribose methyltransferase activity (3)
Aspect: molecular function
Evidence codes: IDA direct assay; IEA electronic annotation; ISO sequence orthology; ISS sequence or structural similarity

Genes annotated directly (5):
- Mrm1 (mitochondrial rRNA methyltransferase 1): enables, IEA
- Mrm3 (mitochondrial rRNA methyltransferase 3): enables, IEA
- Ftsj3 (FtsJ RNA 2'-O-methyltransferase 3): enables, ISS; IEA; ISO
- Fbll1 (fibrillarin-like 1): enables, IDA PMID:39570315; IEA; ISO
- Fbl (fibrillarin): enables, IEA

Further genes annotated to more specific terms (3):
Bcdin3d, Henmt1, Mrm2
